# Restrictive Cardiomyopathy

Organism: Homo sapiens
Source: Harmonizome dataset DisGeNET Gene-Disease Associations
Set type: disease
Association: gene-disease associations curated from genetic association studies
Measurement: genetic association by data aggregation from genome-wide association and other genetic association studies

Restrictive left ventricular physiology is characterized by a pattern of ventricular filling in which increased stiffness of the myocardium causes ventricular pressure to rise precipitously with only small increases in volume, defined as restrictive ventricular physiology in the presence of normal or reduced diastolic volumes (of one or both ventricles), normal or reduced systolic volumes, and normal ventricular wall thickness. (Human Phenotype Ontology, HP_0001723)

Genes (41):
AIMP2, AHSA1, MYH7, TNNT2, MAPK1, DES, TMEM87B, MYL3, LMNA, SPTB, MYPN, TTN, RNF19A, XYLT2, FLNC, TNNC1, MAPK8, PIGT, EPB42, TNNI3, PRKCD, MAPK14, ABCC6, TTR, JAG1,
ANK1, PDE4D, SPTA1, XYLT1, ACE, PDGFRA, GRAP2, MYBPC3, ENPP1, POLDIP2, CRK, MYL2, SLC4A1, CRYAB, CCN2, BAG3

Link: https://www.disgenet.org/browser/0/1/0/C0007196
